double-stranded telomeric DNA binding
Aspergillus nidulans FGSC A4, Gene Ontology annotations

Binding to double-stranded telomere-associated DNA.

Identifier: GO:0003691
Parent terms: is a double-stranded DNA binding; is a telomeric repeat DNA binding
Aspect: molecular function
Evidence codes: IBA biological aspect of ancestor; IEA electronic annotation

Genes annotated directly (4):
- ANIA_03619 (MRX complex DNA-binding subunit): enables, IBA; IEA
- ANIA_00556 (MRX complex nuclease subunit): enables, IEA
- ANIA_04797 (telomere repeat binding factor family protein): enables, IBA
- ANIA_00153 (putative MYB DNA binding protein (Tbf1)): enables, IBA
